High, narrow palate
Homo sapiens, Human Phenotype Ontology gene annotations

The presence of a high and narrow palate.

Identifier: HP:0002705
Synonyms: Gothic palate; High narrow palate; High vaulted palate; Narrow and high arched palate; Narrow, high-arched palate; Narrow, high-arched roof of mouth
Parent terms: is a Narrow palate; is a High palate

Genes with this phenotype in their diseases (171):
- TCTN3: Orofaciodigital syndrome type 4 (ORPHA:2753, frequent)
- EP300: Rubinstein-Taybi syndrome due to CREBBP mutations (OMIM:180849, 1/1)
- ABCD3 (ATP binding cassette subfamily D member 3): Oculopharyngodistal myopathy (ORPHA:98897, frequent)
- BRAF: Noonan syndrome 1 (OMIM:163950)
- SLC25A24: Fontaine progeroid syndrome (OMIM:612289, 1/5)
- DVL1: Autosomal dominant Robinow syndrome (ORPHA:3107, frequent)
- DBR1: Trichothiodystrophy (ORPHA:33364, occasional)
- DST: congenital myopathy 29 (OMIM:621510, 2/2)
- SMAD3: Familial thoracic aortic aneurysm and aortic dissection (ORPHA:91387, occasional)
- RECQL4: rapadilino syndrome (OMIM:266280)
- CRKL: Distal 22q11.2 microdeletion syndrome (ORPHA:261330, occasional)
- FZD2: Autosomal dominant Robinow syndrome (ORPHA:3107, frequent)
- MYH11: Familial thoracic aortic aneurysm and aortic dissection (ORPHA:91387, occasional)
- GRB10: Silver-Russell syndrome due to maternal uniparental disomy of chromosome 7 (ORPHA:96182, occasional)
- ATN1: congenital hypotonia, epilepsy, developmental delay, and digital anomalies (OMIM:618494)
- PCLO: pontocerebellar hypoplasia type 3 (OMIM:608027)
- PIGT: Intellectual disability-seizures-hypophosphatasia-ophthalmic-skeletal anomalies syndrome (ORPHA:369837, frequent)
- CDC6: Ear-patella-short stature syndrome (ORPHA:2554, frequent)
- HECW2: neurodevelopmental disorder with hypotonia, seizures, and absent language (OMIM:617268)
- MED12L: Nizon-Isidor syndrome (OMIM:618872, 2/7)
- JKAMP (JNK1/MAPK8 associated membrane protein): neurodevelopmental disorder with seizures and impaired intellectual and language development (OMIM:621533, 1/1)
- MAT2A: Familial thoracic aortic aneurysm and aortic dissection (ORPHA:91387, occasional)
- NDUFAF6: mitochondrial complex I deficiency, nuclear type 17 (OMIM:618239, 1/1)
- SMG9: heart and brain malformation syndrome (OMIM:616920, 1/2)
- ARL6: Bardet-Biedl syndrome 1 (OMIM:209900)
- SMARCA2: Nicolaides-Baraitser syndrome (ORPHA:3051, very frequent); intellectual disability-sparse hair-brachydactyly syndrome (OMIM:601358, 1/3)
- PTEN (phosphatase and tensin homolog): Juvenile polyposis of infancy (ORPHA:79076, occasional)
- CHD6: Hallermann-Streiff syndrome (ORPHA:2108, frequent)
- RNF113A: Trichothiodystrophy (ORPHA:33364, occasional)
- TBC1D32: Alsahan-Harris syndrome (OMIM:621307, 1/1)
- LRP4: Cenani-Lenz syndrome (ORPHA:3258, occasional)
- ACTA2: Familial thoracic aortic aneurysm and aortic dissection (ORPHA:91387, occasional)
- BBS1: Bardet-Biedl syndrome 1 (OMIM:209900)
- SLC25A12: developmental and epileptic encephalopathy, 39 (OMIM:612949, 1/2)
- COL3A1: Vascular Ehlers-Danlos syndrome (ORPHA:286, occasional)
- SMAD2: Familial thoracic aortic aneurysm and aortic dissection (ORPHA:91387, occasional)
- RET: multiple endocrine neoplasia type 2B (OMIM:162300)
- APC: Cenani-Lenz syndrome (ORPHA:3258, occasional)
- SPRED2: Noonan syndrome 14 (OMIM:619745, 1/4)
- SLC6A1: Proximal 3p25.3 microdeletion syndrome (ORPHA:435638, occasional)
- KMT2D: Kabuki syndrome 1 (OMIM:147920, 14/14)
- GTF3C3: neurodevelopmental disorder with dysmorphic facies, brain anomalies, and seizures (OMIM:621201, 1/12)
- AFF4: cognitive impairment - coarse facies - heart defects - obesity - pulmonary involvement - short stature - skeletal dysplasia syndrome (OMIM:616368, 1/3)
- MFAP5: Familial thoracic aortic aneurysm and aortic dissection (ORPHA:91387, occasional)
- LRP12 (LDL receptor related protein 12): Oculopharyngodistal myopathy (ORPHA:98897, frequent)
- DVL3: Autosomal dominant Robinow syndrome (ORPHA:3107, frequent)
- VPS13B: Cohen syndrome (OMIM:216550); Cohen syndrome (ORPHA:193, very frequent)
- ARID2: Coffin-Siris syndrome 6 (OMIM:617808)
- SPOUT1: neurodevelopmental disorder with poor growth, seizures, and brain abnormalities (OMIM:621154, 3/3)
- TBCK: TBCK-related encephalopathy-severe hypotonia-craniofacial dysmorphism syndrome (ORPHA:488632, occasional)
- COL11A1: Stickler syndrome type 2 (OMIM:604841, 3/31)
- MCM3AP: peripheral neuropathy, autosomal recessive, with or without impaired intellectual development (OMIM:618124)
- BCOR: microphthalmia, syndromic 1 (OMIM:309800)
- VAC14 (VAC14 component of PIKFYVE complex): Yunis-Varon syndrome (ORPHA:3472, frequent)
- PTPN11: Noonan syndrome 1 (OMIM:163950)
- HEY2: Familial thoracic aortic aneurysm and aortic dissection (ORPHA:91387, occasional)
- TAOK1: developmental delay with or without intellectual impairment or behavioral abnormalities (OMIM:619575, 3/8)
- VPS35L: 3C syndrome (ORPHA:7, frequent)
- CDK10: Al Kaissi syndrome (OMIM:617694, 4/9)
- MED25: Basel-Vanagaite-Smirin-Yosef syndrome (ORPHA:464738, occasional)
- WNT5A: Autosomal dominant Robinow syndrome (ORPHA:3107, frequent)
- NUTM2B-AS1: Oculopharyngodistal myopathy (ORPHA:98897, frequent)
- PLOD1: Kyphoscoliotic Ehlers-Danlos syndrome due to lysyl hydroxylase 1 deficiency (ORPHA:1900, very rare)
- SPTBN1: developmental delay, impaired speech, and behavioral abnormalities (OMIM:619475, 1/29)
- SMAD4: Familial thoracic aortic aneurysm and aortic dissection (ORPHA:91387, occasional)
- GIPC1: Oculopharyngodistal myopathy (ORPHA:98897, frequent)
- CNTN1: Compton-North congenital myopathy (OMIM:612540)
- ELN: Familial thoracic aortic aneurysm and aortic dissection (ORPHA:91387, occasional)
- SLC6A17: Progressive essential tremor-speech impairment-facial dysmorphism-intellectual disability-abnormal behavior syndrome (ORPHA:457212, frequent)
- MPLKIP: Trichothiodystrophy (ORPHA:33364, occasional)
- LOX: Familial thoracic aortic aneurysm and aortic dissection (ORPHA:91387, occasional)
- CREBBP: Rubinstein-Taybi syndrome due to CREBBP mutations (OMIM:180849, 1/1)
- PEX1: peroxisome biogenesis disorder 1A (Zellweger) (OMIM:214100)
- ERCC2: Trichothiodystrophy (ORPHA:33364, occasional)
- DPYSL5: 3C syndrome (ORPHA:7, frequent)
- GPC3: Simpson-Golabi-Behmel syndrome (ORPHA:373, frequent)
- TAF1: intellectual developmental disorder, X-linked, syndromic 33 (OMIM:300966, 8/9)
- TGFB3: Familial thoracic aortic aneurysm and aortic dissection (ORPHA:91387, occasional)
- DDX59: Orofaciodigital syndrome type 5 (ORPHA:2919, occasional)
- NHS (NHS actin remodeling regulator): Nance-Horan syndrome (ORPHA:627, occasional)
- PRKG1: Familial thoracic aortic aneurysm and aortic dissection (ORPHA:91387, occasional)
- ORC4 (origin recognition complex subunit 4): Ear-patella-short stature syndrome (ORPHA:2554, frequent)
- SPRED1: Legius syndrome (OMIM:611431)
- ERMARD: 6q terminal deletion syndrome (ORPHA:75857, very frequent)
- IPO8: VISS syndrome (OMIM:619472, 2/9)
- NSD1: Sotos syndrome (OMIM:117550)
- DIS3L2: Perlman syndrome (ORPHA:2849, frequent)
- CCDC22: 3C syndrome (ORPHA:7, frequent)
- UFC1: neurodevelopmental disorder with spasticity and poor growth (OMIM:618076, 1/8)
- RILPL1 (Rab interacting lysosomal protein like 1): Oculopharyngodistal myopathy (ORPHA:98897, frequent)
- MAP2K1: Noonan syndrome 1 (OMIM:163950)
- AARS1: Trichothiodystrophy (ORPHA:33364, occasional)
- ABCC6: pseudoxanthoma elasticum (OMIM:177850)
- H4C5: Tessadori-Van Haaften neurodevelopmental syndrome 3 (OMIM:619950, 1/17)
- PCDHGC4: neurodevelopmental disorder with poor growth and skeletal anomalies (OMIM:619880, 3/19)
- EFEMP2: Familial thoracic aortic aneurysm and aortic dissection (ORPHA:91387, occasional)
- HPGD: Pachydermoperiostosis (ORPHA:2796, frequent)
- NOTCH3: Lateral meningocele syndrome (ORPHA:2789, very frequent)
- SCARF2: van den Ende-Gupta syndrome (OMIM:600920, 4/4)
- ACTA1: Intermediate nemaline myopathy (ORPHA:171433, occasional)
- SKI: Shprintzen-Goldberg syndrome (ORPHA:2462, very frequent)
- MARS1: trichothiodystrophy 9, nonphotosensitive (OMIM:619692, 1/1)
- TBX1: DiGeorge syndrome (OMIM:188400)
- GMNN: Ear-patella-short stature syndrome (ORPHA:2554, frequent)
- BMPR1A: Juvenile polyposis of infancy (ORPHA:79076, occasional)
- TGFB2: Loeys-Dietz syndrome 4 (OMIM:614816, 10/15); Familial thoracic aortic aneurysm and aortic dissection (ORPHA:91387, occasional)
- MAP3K7: Cardiospondylocarpofacial syndrome (ORPHA:3238, very frequent)
- AMER1: Osteopathia striata-cranial sclerosis syndrome (ORPHA:2780, frequent)
- CCDC28B: Bardet-Biedl syndrome 1 (OMIM:209900)
- FBN1: Neonatal Marfan syndrome (ORPHA:284979, frequent); progeroid and marfanoid aspect-lipodystrophy syndrome (OMIM:616914, 1/1); Shprintzen-Goldberg syndrome (ORPHA:2462, very frequent); 1 more
- TPM3 (tropomyosin 3): Intermediate nemaline myopathy (ORPHA:171433, occasional)
- FGFR1: Trigonocephaly 1 (OMIM:190440, 1/1)
- FOXP2: Isolated childhood apraxia of speech (ORPHA:209908, very rare)
- GNE: Sialuria (ORPHA:3166, very frequent)
- UBE3B: Oculocerebrofacial syndrome, Kaufman type (ORPHA:2707, frequent)
- MYMX: Carey-Fineman-Ziter syndrome 2 (OMIM:619941, 2/2)
- BCR: Distal 22q11.2 microdeletion syndrome (ORPHA:261330, occasional)
- KDM6A: Kabuki syndrome 1 (OMIM:147920, 14/14)
- DPM1: congenital disorder of glycosylation type 1E (OMIM:608799); DPM1-CDG (ORPHA:79322, frequent)
- MEGF8: MEGF8-related Carpenter syndrome (OMIM:614976, 1/5)
- ANTXR1: GAPO syndrome (OMIM:230740)
- PEX5 (peroxisomal biogenesis factor 5): peroxisome biogenesis disorder 2B (OMIM:202370)
- CARS1: Trichothiodystrophy (ORPHA:33364, occasional)
- IFT122: cranioectodermal dysplasia 1 (OMIM:218330)
- SLC6A11: Proximal 3p25.3 microdeletion syndrome (ORPHA:435638, occasional)
- GPC4: Simpson-Golabi-Behmel syndrome (ORPHA:373, frequent)
- ADNP: ADNP-related multiple congenital anomalies - intellectual disability - autism spectrum disorder (OMIM:615873, 1/10)
- SIN3A: chromosome 15q24 deletion syndrome (OMIM:613406)
- ERCC3: Trichothiodystrophy (ORPHA:33364, occasional)
- GTF2E2: Trichothiodystrophy (ORPHA:33364, occasional)
- CPT2: Carnitine palmitoyl transferase II deficiency, neonatal form (ORPHA:228308, occasional)
- ASXL3: Bainbridge-Ropers syndrome (ORPHA:352577, frequent)
- GTF2H5: Trichothiodystrophy (ORPHA:33364, occasional)
- SPEN: Radio-Tartaglia syndrome (OMIM:619312, 4/32)
- FOXE3: Familial thoracic aortic aneurysm and aortic dissection (ORPHA:91387, occasional)
- DHRS3: craniosynostosis-scoliosis syndrome (OMIM:621499, 1/1)
- ORC1: Ear-patella-short stature syndrome (ORPHA:2554, frequent)
- THSD4: Familial thoracic aortic aneurysm and aortic dissection (ORPHA:91387, occasional)
- HNRNPK: Neurodevelopmental disorder-craniofacial dysmorphism-cardiac defect-skeletal anomalies syndrome due to a point mutation (ORPHA:453504, occasional); Neurodevelopmental disorder-craniofacial dysmorphism-cardiac defect-skeletal anomalies syndrome due to 9q21.3 microdeletion (ORPHA:352665, occasional)
- PIGA (phosphatidylinositol glycan anchor biosynthesis class A): multiple congenital anomalies-hypotonia-seizures syndrome 2 (OMIM:300868, 2/2)
- ATP7A: Occipital horn syndrome (ORPHA:198, frequent)
- COL12A1 (collagen type XII alpha 1 chain): Myopathic Ehlers-Danlos syndrome (ORPHA:536516, occasional)
- FGFR3: Muenke syndrome (ORPHA:53271, frequent)
- MUSK: fetal akinesia deformation sequence 1 (OMIM:208150)
- PIEZO2: Marden-Walker syndrome (OMIM:248700)
- COPB1: Baralle-Macken syndrome (OMIM:619255, 2/2)
- NONO: intellectual developmental disorder, X-linked, syndromic 34 (OMIM:300967, 3/3); Macrocephaly-intellectual disability-left ventricular non compaction syndrome (ORPHA:466791, frequent)
- FIG4: Yunis-Varon syndrome (ORPHA:3472, frequent)
- NOTCH2NLC: Oculopharyngodistal myopathy (ORPHA:98897, frequent)
- WASHC5: 3C syndrome (ORPHA:7, frequent)
- CDC45: Ear-patella-short stature syndrome (ORPHA:2554, frequent)
- TGFBR2: Familial thoracic aortic aneurysm and aortic dissection (ORPHA:91387, occasional)
- KLHL41: Intermediate nemaline myopathy (ORPHA:171433, occasional)
- CDT1: Ear-patella-short stature syndrome (ORPHA:2554, frequent)
- INTU: orofaciodigital syndrome 17 (OMIM:617926, 1/1)
- KCNK9: Birk-Barel syndrome (ORPHA:166108, frequent)
- NEB: Intermediate nemaline myopathy (ORPHA:171433, occasional)
- RUNX2: cleidocranial dysplasia 1 (OMIM:119600); Cleidocranial dysplasia (ORPHA:1452, very frequent)
- SMS: intellectual developmental disorder, X-linked, syndromic, Snyder-Robinson type (OMIM:309583, 2/2)
- KIF26A: cortical dysplasia, complex, with other brain malformations 11 (OMIM:620156, 1/4)
- ORC6: Ear-patella-short stature syndrome (ORPHA:2554, frequent)
- TARS1: Trichothiodystrophy (ORPHA:33364, occasional)
- MYLK: Familial thoracic aortic aneurysm and aortic dissection (ORPHA:91387, occasional)
- TGFBR1: Familial thoracic aortic aneurysm and aortic dissection (ORPHA:91387, occasional)
- NAA10: microphthalmia, syndromic 1 (OMIM:309800); Ogden syndrome (ORPHA:276432, occasional)
- POR (cytochrome p450 oxidoreductase): Congenital adrenal hyperplasia due to cytochrome P450 oxidoreductase deficiency (ORPHA:95699, occasional)
- SLCO2A1: Pachydermoperiostosis (ORPHA:2796, frequent)
- CTNNB1: Osteopathia striata-cranial sclerosis syndrome (ORPHA:2780, frequent)
- PTDSS1 (phosphatidylserine synthase 1): Lenz-Majewski hyperostotic dysplasia (ORPHA:2658, occasional)
- WNT7A: Phocomelia, Schinzel type (ORPHA:2879, occasional)
- MAPK1: Distal 22q11.2 microdeletion syndrome (ORPHA:261330, occasional)

Genes in whose patients this phenotype was looked for and not seen (1):
- PPP2R5C (protein phosphatase 2 regulatory subunit B'gamma): Houge-Janssens syndrome 4 (OMIM:621185, 0/3)
